ZNF560 (zinc finger protein 560)
Homo sapiens, ChEA3 tissue library, endocrine glands

Content: genes co-expressed with the factor in samples of this tissue

Co-expressed genes (300):
BTNL2, CT45A6, RP11-700F16.2, COPS8P2, RP11-428F18.2, MEIKIN, RP11-76H14.2, TSPO2, SEMG2, TRIM10, CCRL2, RP11-47F1.1, TRBV5-1, MTCYBP22, CD46P1, RP11-363H12.1, ARG1, CIBAR1P1, HIGD1AP16, RAD17P1, RHAG, PDCL2, CR1L, RP11-42O15.2, GS1-542M4.3,
AC136612.1, CLIC4P1, HNRNPA1P41, SERPINI1, EPB42, SMIM45, VN1R48P, CA8, FTLP15, CTC-756D1.1, GPHA2, SLC25A38P1, GYPB, SPTA1, DMRTB1, ABCC13, RPL12P30, SMIM5, SLC17A4, AC004019.10, AL513412.1, H3C4, GPR22, NOL4, CTD-2313D3.1,
BPGM, CRIP3, CT47A12, RP11-147K6.1, ELOBP1, AC005086.1, RP11-350E12.5, PTGES3P3, EEF1A1P27, ZNF746, FRG1FP, EFCAB8, SLC22A4, LINC03040, IPO8P1, HBM, PHOSPHO1, SDCBPP3, GYPA, TMCC2, RP11-791G16.2, AC019129.1, RP11-64D22.1, ESX1, PAX4,
ZCWPW1, H1-12P, RP11-347H15.5, RPLP0P7, HMBS, CCDC174, TMCO5B, RPL7P24, NFE2, ABCG2, DYDC2, TCP11L2, UBBP5, ICAM4, DPM2, PIM1, NKPD1, GRAP2, ERMAP, CCNYL2, KLHL34, RP11-270C12.3, RP1-102E24.1, AL031664.1, NLRP7,
GSKIP, GIP, IBA57, RP1-99E18.2, ERICH3, RP11-1018J11.1, AIRE, ACTG1P21, ASAH2, NDUFB4P11, HOXB5, ELAVL3, USP15, IQCF1, FTH1P20, RP11-134E15.2, RNF19A, AHSP, OR8B5P, RP13-492C18.2, SLC8A2, ST6GALNAC1, SIRT7, NPM1P39, DPCD,
LYL1, AC074121.4, NPM1P25, RSPH9, RP11-82H13.2, ZNF23, ZNF732, RP11-402J6.3, HOXB13, FAM182B, MOSPD1, RP11-55K22.2, CISD2, RP11-218E15.1, GID8, VWCE, CYP1A2, GPR146, SDE2, SOX6, SMIM1, MLLT3, ACTBP1, RPL30P4, RP11-364B6.2,
SULT1C5P, TRAPPC6B, GYPE, AC007040.11, ACSL6, MAP2K3, TMIE, ERICH1, SACK1E, NPFF, FECH, DYNC1LI1, VCF2, RP11-254A17.1, ARL4AP1, CAGE1, H2AZP3, TNRC18P3, TUBBP6, RP11-548H18.2, RP3-507I15.1, BMP2K, TCEAL6, HBQ1, ELOA2,
AC074141.3, ACHE, GATA1, NFIX, ANKRD9, MOB1B, KRIT1, GAB1, USP6, XPO7, CASP10, RPL13AP25, FAM162B, WDR46, DCUN1D1, RPS3AP25, ZMYM6, SLC4A1, HERC2P9, CCDC13, TMEM200B, NPRL3, RP3-468K18.7, PPIAP31, RP11-571F15.2,
MPP1, TTBK1, OSBP2, MED23, ASB7, CCDC66, CTD-3092A11.1, ZNF487, SERPINB5, NKD2, MED21, OR4A14P, DCK, TBCC, INTS6L, YPEL3, HECTD3, CNGB1, ZNF517, GABARAPL2, TERF2IP, TRIM23, PRORY, F2RL2, CYP4X1,
ANKRD55, NUDT11, KSR2, SEPSECS, CEP250, TESC, CCNDBP1, TMEM131L, ARL4A, MIGA1, ZNF80, EDA2R, COL19A1, BCL2L1, RAB3IL1, ZNF569, RP3-454G6.2, CTC-340A15.1, AC092155.1, ZNF534, RPL31P11, NMUR1, TAT, CDH8, ZNRD2,
CDX1, FBXO9, H2BC19P, CYP4F62P, CLDN15, ZNF501, PPIAL4G, FBXO30, OTC, ACSBG1, TPRXL, PRR5-ARHGAP8, SORBS1, MAU2, PDCD2, ACTL11P, SLC6A9, CNNM1, CNTD1, MARCHF2, PIM2, PPP2R2C, DCAF12, RBP7, MFSD2B,
RP11-468E2.4, SHD, SLC7A3, RP11-466F5.6, FLACC1, BHMT, TESPA1, SLC25A37, CHURC1, SVBP, C2orf15, HSPB9, GRM4, TBCEL, MORN4, IGSF9, RP11-570G20.1, GRIN2B, RBM22, TUSC2, DPEP3, ATOSB, RPLP1P6, SH3GL3, CLMB
